Organism: Mus musculus
Source: Gene Ontology annotations
Aspect: biological process
Further genes annotated only to more specific terms: 619
Evidence codes: IBA biological aspect of ancestor; IDA direct assay; IEA electronic annotation; IMP mutant phenotype; ISO sequence orthology; ISS sequence or structural similarity

Genes annotated directly (13):
- Abcc2 (ATP-binding cassette, sub-family C member 2): acts upstream of or within, IMP PMID:24641901
- Atp1b1 (ATPase, Na+/K+ transporting, beta 1 polypeptide): involved in, ISO; IEA
- Atp1b3 (ATPase, Na+/K+ transporting, beta 3 polypeptide): involved in, ISO
- Cacna1d (calcium channel, voltage-dependent, L type, alpha 1D subunit): involved in, ISO
- Lrp2 (low density lipoprotein receptor-related protein 2): involved in, ISS; ISO; IEA
- Slc11a1: involved in, IDA PMID:17932044; IEA
- Slc41a1 (solute carrier family 41, member 1): involved in, IDA PMID:15713785
- Slc41a2 (solute carrier family 41, member 2): acts upstream of or within, IDA PMID:15809054
- Slc8a3 (solute carrier family 8 (sodium/calcium exchanger), member 3): acts upstream of or within, IDA PMID:8798769
- Tmem43 (transmembrane protein 43): involved in, ISO; IEA
- Trpm4 (transient receptor potential cation channel, subfamily M, member 4): involved in, IBA
- Trpm5 (transient receptor potential cation channel, subfamily M, member 5): involved in, IBA; IEA
- Trpm6 (transient receptor potential cation channel, subfamily M, member 6): acts upstream of or within, IDA PMID:14576148 | involved in, IEA

Genes annotated directly: involved in, IEA (24):
- Slc39a10 (solute carrier family 39 (zinc transporter), member 10)
- Slc11a2
- Ndfip2 (Nedd4 family interacting protein 2)
- Slc39a12 (solute carrier family 39 (zinc transporter), member 12)
- Slc39a13
- Slc39a5
- Trpm8 (transient receptor potential cation channel, subfamily M, member 8)
- Slc39a7 (solute carrier family 39 (zinc transporter), member 7)
- Slc39a8
- Slc12a8 (solute carrier family 12 (potassium/chloride transporters), member 8)
- Slc39a3 (solute carrier family 39 (zinc transporter), member 3)
- Slc39a6
- Slc39a1 (solute carrier family 39 (zinc transporter), member 1)
- Kcnj15 (potassium inwardly-rectifying channel, subfamily J, member 15)
- Ndfip1 (Nedd4 family interacting protein 1)
- Slc39a11
- Slc39a2 (solute carrier family 39 (zinc transporter), member 2)
- Kcnj1 (potassium inwardly-rectifying channel, subfamily J, member 1)
- Slc39a9 (solute carrier family 39 (zinc transporter), member 9)
- Slc39a4 (solute carrier family 39 (zinc transporter), member 4)
- Kcnj10 (potassium inwardly-rectifying channel, subfamily J, member 10)
- Dnm1l (dynamin 1-like)
- Slc39a14 (solute carrier family 39 (zinc transporter), member 14)
- Trpm7 (transient receptor potential cation channel, subfamily M, member 7)

GO term: metal ion transport
The directed movement of metal ions, any metal ion with an electric charge, into, out of or within a cell, or between cells, by means of some agent such as a transporter or pore.
Identifier: GO:0030001
Parent terms: is a monoatomic cation transport
Child terms with annotated genes: transition metal ion transport (105); potassium ion transport (178); sodium ion transport (193); calcium ion transport (280); lithium ion transport (1); lead ion transport (1); magnesium ion transport (22)
